# PMC10068447-mcr-21-1036 Table S1 suppst1.xlsx-siRNA MEK Data-Symbol MAP2K7

Organism: Homo sapiens
Source: Enrichr library Rummagene kinases
Set type: gene sets mined from supplementary tables of open-access papers
Resource: https://rummagene.com/

Genes (707):
DGKD SHPK STK38 MAP3K3 FLT4 ACVRL1 MAP4K2 CHKA NTRK3 WNK2 STK26 RPS6KA6 BMPR2 MARK4 CDK8 NME9 MAPK1 STRADA HASPIN ADCK2 PANK1 MAPKAPK5 CSNK2A1 PI4KB GUK1
CSF1R NEK1 STK36 TTK MAP3K15 PDIK1L BMPR1B PDK2 ACVR1 LIMK2 CYP51A1 CIB4 CDC7 PIP5K1B PTK7 BRSK1 ACVR2A MAPK15 TEX14 TNK1 MPP4 STK11IP DGKA MAPK12 PINK1
WNK4 SGK3 TWF2 MAP2K7 PAK2 PKN2 MAP3K7 AKT2 GLYCTK SCYL2 SCYL3 PLXNC1 IGF1R ITK PAK3 ITPKA TWF1 PSKH1 TAL1 WNK1 ALPK3 STRADB ACVR1C DOK1 MAP3K5
ROCK2 MAP3K2 PIK3CG BRAF EIF2AK1 EPHA2 PLXNA3 NADK JAK3 MAPK6 PIK3AP1 TLK2 MAPK10 SLK CAVIN3 MAP4K1 PRKCH PIK3CB CAMK1D CDK4 PRKCA FPGT-TNNI3K MAPK8 DAPK2 PRKCI
DGUOK NEK5 AK3 AMHR2 SIK2 ATP5F1EP2 CDK17 PLK4 ZAP70 RPS6KA1 PAPSS2 MVK MARK3 PEAK1 CALM1 GALK2 WEE1 FGR TRRAP WNK3 PANK2 PRKCSH PIP4K2B TSSK4 KSR2
PASK NME2P1 MAPK14 INSR RIPK2 ADPGK ASAH1 AKT1 ATP5F1E AGK TSSK6 EPHA6 PI4K2B PI4KA PDK4 UCKL1 CDK15 PIK3R3 MKNK2 IKBKE STK40 ABAT AURKB CSNK1D CDKL5
FASTK PGK2 HIPK2 NRBP2 PAK5 DCLK3 RP2 IKBKG ADCK5 CSNK1G1 PKN1 PAPSS1 CDC42BPG ACADVL PAK6 CDK13 CALM2 PDGFRB COX7A2P2 CSNK1G3 GSK3B ATR MRC2 CD2 CERK
ROR2 MAPK4 LAMTOR3 MFHAS1 EPHA1 HGS FYN DYRK2 NME2 RPS6KL1 FCSK DYRK1A AXL EPHB6 TESK1 HIPK3 TESK2 MAPK9 PRKD2 MAST2 ERBB3 LATS1 RPS6KA4 JAK2 CKMT2
CDKL3 PAK1 PIK3C2A PDXK PLK2 PLK3 VRK2 PRKD3 TGFBR1 AK2 PLXNA1 CAMK1 IRAK4 PRKG2 ALPK1 CAMKK1 RPS6KA3 PRPS2 MUSK SBK1 EIF2AK4 CDK3 COX7A2 SYK TSSK2
BRSK2 NME1-NME2 FN3KRP ASB10 EPHB4 ECE1 RIOK2 TRIB2 IPMK NME5 HK1 FGFR2 CDKL2 NEK8 CAMK4 CDK10 PRKG1 DCK PRKACA MAP4K4 MYLK MAGI3 GK2 DGKQ PRPS1
CTNNB1 RPS6KA5 CRIM1 FGFRL1 DGKK MAP3K20 CLK1 DYRK3 AKAP14 PIK3C3 STYK1 FLT3 TEK CDK5 MINK1 PRKCQ PHKG1 NME1 CSNK2A3 TBK1 PGK1 MARK2 MAST3 PIK3C2G CSK
CERT1 KSR1 UCK1 PRKCE AKT3 LRRK1 ALPK2 DCTD NME4 CLK2 RET FGFR3 LRPPRC PLXNB3 NLK PIM2 RPS6KB1 DCAKD CDK7 CDC42BPA COASY PRP4K DDR2 CDK2 RIPK4
ITPKB UCK2 ZMYND8 STAP1 MLKL BUB1B CAMKK2 EPHA3 MASTL SMG1 ERBB2 ERN2 ABCB7 AURKAIP1 CALM3 COMT ATP6V0B MAPKAPK2 CDC42SE2 SKP2 AKAP7 DGKE TRAF3IP3 NEK11 MAP3K12
CAMK2G MAP2K3 NTRK1 PFKP XYLB IP6K1 DCLK2 DGKB EPHB2 EPHA7 AK5 TNK2 CAMK2B CSNK2A2 MAP3K1 LATS2 SRPK1 NTRK2 MAP4K5 ULK4 MAP2K1 PKN3 PRPS1L1 GRK4 ATP6V0C
MAP3K8 MAPK13 TRIB1 IKBKB TK1 CDK20 MELK GRK5 CDK11B SGK2 FGFR4 BMP2K CHEK1 CKM CKB PICK1 NME7 PLXNB2 PDPK1 STK24 CRY1 MTOR RYK PRPSAP2 STK32C
OXSR1 LRRK2 DNAJC6 NRK MARK1 PTK2B CHUK FES ATMIN RNASEL MKNK1 PACSIN2 DDR1 TEC DAPK3 PKMYT1 TSKS CHEK2 DGKG BUB1 IQCH PXK MAP3K14 LCK TIE1
SCYL1 TAOK3 RPS6KB2 MAPK11 BMPR1A KIT CDK6 TTBK2 SRC TNNI3K STK4 IP6K2 RIOK3 CAMK1G RBKS DVL3 ADK GRK6 MAP4K3 TSSK1B AAK1 PHKG2 AOX1 NEK4 RFK
MAP3K9 MAP3K10 PIP4K2A AURKA PIP5K1C HIPK4 EPHB1 LMTK2 ROCK1 MAP3K4 PDGFRL PRKAA2 BUB1B-PAK6 EPHA4 MAGI2 TK2 SCGB2A2 MPP2 ACVR1B GK5 AKAP8L ITPKC GRK1 RPS6KA2 WHR1
PRKCB FRK ALK PDPK2P ESD CDK18 CLK4 DNM1 MAP3K6 PKLR SNRK CSNK1E TYK2 NRGN PLXND1 EIF2AK2 ANKK1 NEK2 PRKDC MYLK3 MAP3K19 DGKH CSNK1G2 EPHA10 PRKACB
PNCK PFKM UHMK1 JAK1 CNKSR3 MPP1 BLK VRK1 MERTK ACVR2B CDC42BPB ITPK1 NEK9 CSNK1A1 NEK7 INSRR FLT1 IRAK2 SNX16 DGKZ CAMKV PDGFRA IRAK1 STK35 FER
MST1R ERN1 PMVK TPK1 ALDH1A3 VRK3 LYN AKAP8 PRKCG EPHA5 PIK3CA NEK10 PANK3 KHK C8orf44-SGK3 NME3 SRMS IRAK3 MOS RIOK1 MADD AURKC MPP3 RIPK1 PACSIN1
DGKI MAST1 CDK19 HKDC1 GNE PCM1 ILK PAK4 TXK TAB2 COQ8B ULK1 NUAK2 MAPK3 CAMK2N1 TPD52L3 NAGK CDK14 ABL1 PIP4K2C STK11 CMPK1 DTYMK GRK3 TPTEP2-CSNK1E
PLK1 CNKSR1 PIP5K1A ETNK1 TSSK1A HCK HUNK STK32A ZC3HC1 MAP2K5 TTBK1 CDK9 ULK2 TTC33 ABL2 NRBP1 BMX MAGI1 AKAP12 CDKL4 DYRK1B RIPK3 BCKDK TSSK3 LY6G5B
TYRO3 ROR1 CDK12 PIK3R4 GRK2 EPHA8 CIB1 TAF1L GSK3A TNIK NEK3 TAOK2 CDKL1 SH3BP4 SIK1 PBK PANK4 CASK HIPK1 STK17B IPPK PTK2 MET CDK16 SKAP1
CILK1 TGFBR2 AK1 DAPK1 TAF1 CKMT1B CIT MAP2K6 PIM1 STK25 FGFR1 ULK3 SRPK3 ATM SPHK1 CKMT1A SRPK2 HK3 DYRK4 STK38L EEF2K TAOK1 MAPK7 EPHB3 MYLK2
STK33 HK2 CLTC MAPKAPK3 PRKY SH3BP5 CAMK2D RAF1 PFKL STK10 ALDH18A1 TLK1 PIK3CD STK39 GAK PIK3C2B IP6K3 TPR LMTK1 PRKD1 FN3K STK3 SPHK2 PTK6 GCK
DMPK STK32B SCGB2A1 PKM GRIP2 NME6 PI4K2A PNKP NUAK1 PRKCZ MAP2K4 YES1 BTK LIMK1 PLXNA2 KDR PRKCD EIF2AK3 LMTK3 ARAF SGK1 DCLK1 MAP3K13 CDK11A DSTYK
PRPSAP1 PALS1 PIP5KL1 GALK1 PDK1 GCKR PRKX MATK NME8 CAMK2A PDK3 MAP3K11 ETNK2 ROS1 MAP2K2 EGFR PACSIN3 TKFC LTK MPP7 ERBB4 SLAMF6 PRKAA1 CLK3 NEK6
STK16 AK7 NMRK2 RPS6KC1 MAK TRIB3 PIM3

Study: PMC10068447
